Organism: Xenopus laevis
Source: Gene Ontology annotations
Aspect: cellular component
Evidence codes: IEA electronic annotation; ISS sequence or structural similarity

Genes annotated directly (7):
- acta1.L (actin, alpha 1, skeletal muscle L homeolog): located in, ISS (part of mesenchymal stem cell)
- acta2.S (actin alpha 2, smooth muscle S homeolog): located in, ISS (part of mesenchymal stem cell)
- actc1.L (actin, alpha, cardiac muscle 1 L homeolog): located in, ISS (part of mesenchymal stem cell)
- actn1.L (actinin alpha 1 L homeolog): located in, ISS
- actn1.S (actinin alpha 1 S homeolog): located in, ISS
- MGC75582.L (MGC75582, possible similarity to act2 L homeolog): located in, ISS (part of mesenchymal stem cell)
- spef1.S (sperm flagellar 1 S homeolog): located in, ISS

Genes annotated directly: located in, IEA (56):
- abi1.L (abl interactor 1 L homeolog)
- abi1.S (abl interactor 1 S homeolog)
- abi2.L (abl-interactor 2 L homeolog)
- abi2.S (abl-interactor 2 S homeolog)
- arhgef6.L (Rac/Cdc42 guanine nucleotide exchange factor 6 L homeolog)
- arhgef6.S (Rac/Cdc42 guanine nucleotide exchange factor 6 S homeolog)
- arhgef7.L (Rho guanine nucleotide exchange factor 7 L homeolog)
- arhgef7.S (Rho guanine nucleotide exchange factor 7 S homeolog)
- cdc42bpa.L (CDC42 binding protein kinase alpha L homeolog)
- cdc42bpa.S (CDC42 binding protein kinase alpha S homeolog)
- cdc42bpb.L (CDC42 binding protein kinase beta L homeolog)
- cdk5.L (cyclin-dependent kinase 5 L homeolog)
- cttn.L (cortactin L homeolog)
- cttn.S (cortactin S homeolog)
- dbnl.L (drebrin like L homeolog)
- dbnl.S (drebrin like S homeolog)
- ddx3x.S (DEAD-box helicase 3 X-linked S homeolog)
- dgkz.S (diacylglycerol kinase, zeta S homeolog)
- enah.L (ENAH, actin regulator L homeolog)
- enah.S (ENAH, actin regulator S homeolog)
- evl.S (Enah/Vasp-like S homeolog)
- ilk.S (integrin linked kinase S homeolog)
- inppl1a.L (inositol polyphosphate phosphatase-like 1a L homeolog)
- itgb1.L (integrin subunit beta 1 L homeolog)
- itgb1.S (integrin subunit beta 1 S homeolog)
- itgb1bp1.S (integrin subunit beta 1 binding protein 1 S homeolog)
- itsn1.L (intersectin 1 L homeolog)
- kitlg.L (KIT ligand L homeolog)
- kitlg.S (KIT ligand S homeolog)
- nrbp1.L (nuclear receptor binding protein 1 L homeolog)
- nrbp1.S (nuclear receptor binding protein 1 S homeolog)
- palld.L (palladin, cytoskeletal associated protein L homeolog)
- palld.S (palladin, cytoskeletal associated protein S homeolog)
- pdlim4.L (PDZ and LIM domain 4 L homeolog)
- pdlim4.S (PDZ and LIM domain 4 S homeolog)
- pkn2.L (protein kinase N2 L homeolog)
- pkn2.S (protein kinase N2 S homeolog)
- plce1.L (phospholipase C epsilon 1 L homeolog)
- plcg1.L (phospholipase C gamma 1 L homeolog)
- plcg1.S (phospholipase C gamma 1 S homeolog)
- pstpip1.L (proline-serine-threonine phosphatase interacting protein 1 L homeolog)
- pstpip1.S (proline-serine-threonine phosphatase interacting protein 1 S homeolog)
- ptk2b.S (protein tyrosine kinase 2 beta S homeolog)
- ralbp1.S (ralA binding protein 1 S homeolog)
- rock1.L (Rho-associated, coiled-coil containing protein kinase 1 L homeolog)
- rock1.S (Rho-associated, coiled-coil containing protein kinase 1 S homeolog)
- scin.L (scinderin L homeolog)
- sh3rf1.L (SH3 domain containing ring finger 1 L homeolog)
- snx1.L (sorting nexin 1 L homeolog)
- snx2.L (sorting nexin 2 L homeolog)
- snx2.S (sorting nexin 2 S homeolog)
- swap70.L (switching B cell complex subunit SWAP70 L homeolog)
- swap70.S (switching B cell complex subunit SWAP70 S homeolog)
- tesc.S (tescalcin S homeolog)
- vil1.L (villin 1 L homeolog)
- vil1.S (villin 1 S homeolog)

Genes annotated directly: located in, ISS; IEA (8):
abitram.S, evl.L, phactr4.L, phactr4.S, sh3rf1.S, stmn2.L, stmn2.S, tesc.L

Further genes annotated to more specific terms (7):
antxr1.L, antxr1.S, dpp4.S, fap.L, itgb3.L, nckap1.L, vasp.L

GO term: lamellipodium
A thin sheetlike process extended by the leading edge of a migrating cell or extending cell process; contains a dense meshwork of actin filaments.
Identifier: GO:0030027
Parent terms: is a plasma membrane bounded cell projection; part of cell leading edge
Child terms with annotated genes: lamellipodium membrane (7)
